# 18366759-Table1

Organism: Homo sapiens
Source: Harmonizome dataset GeneSigDB Published Gene Signatures
Set type: PubMedID
Association: gene-PubMedID associations by PubMedID of publication reporting gene signature
Measurement: association by data aggregation

Genes (54):
AKT2, ALDOA, BAG1, BAX, BCL2A1, BID, BIK, BIRC2, BIRC3, BIRC5, BNIP3, CASP1, CASP2, CDC25C, CDK2, CDK4, CDK5R1, CDK6, CDK7, CDK9, CDKN1A, CDKN1C, CDKN2B, CLK1, CLU,
CSE1L, E2F5, GADD45A, GPX1, GRB2, GSR, IGF1R, IGF2, IGFBP2, IGFBP4, JUN, LTB, MAP2K1, MAPK12, MAPK9, MCL1, MDM2, NFKB1, PCNA, RBL2, RBP1, RIPK1, RPS9, TANK, TFDP1,
TP53, TP73, TRAF3, YWHAZ

Study: PMID:18366759
Link: http://genesigdb.org/genesigdb/signaturedetail.jsp?signatureId=18366759-Table1
